17-beta Hydroxysteroid Dehydrogenase III Deficiency
Homo sapiens, SMPDB, Enrichment Map gene sets

Identifier: SMP0000356

Genes (12):
- UGT2B17 (UDP glucuronosyltransferase family 2 member B17)
- SULT2B1 (sulfotransferase family 2B member 1)
- AKR1D1 (aldo-keto reductase family 1 member D1)
- SULT1E1 (sulfotransferase family 1E member 1)
- HSD3B1 (hydroxy-delta-5-steroid dehydrogenase, 3 beta- and steroid delta-isomerase 1)
- CYP17A1 (cytochrome P450 family 17 subfamily A member 1)
- UGT2B11 (UDP glucuronosyltransferase family 2 member B11)
- HSD17B1 (hydroxysteroid 17-beta dehydrogenase 1)
- HSD17B3 (hydroxysteroid 17-beta dehydrogenase 3)
- STS (steroid sulfatase)
- CYP19A1 (cytochrome P450 family 19 subfamily A member 1)
- SRD5A1 (steroid 5 alpha-reductase 1)
